mig
Homo sapiens, Harmonizome dataset GeneRIF Biological Term Annotations

Set type: biological term
Association: gene-biological term associations from literature-supported statements describing functions of genes
Measurement: association by literature curation

Genes (11):
- AOC3 (amine oxidase copper containing 3)
- CCL26 (C-C motif chemokine ligand 26)
- CXCL10 (C-X-C motif chemokine ligand 10)
- CXCL9 (C-X-C motif chemokine ligand 9)
- CXCR3 (C-X-C motif chemokine receptor 3)
- IFNG (interferon gamma)
- MMP8 (matrix metallopeptidase 8)
- MMP9 (matrix metallopeptidase 9)
- MTOR (mechanistic target of rapamycin kinase)
- NFKB1 (nuclear factor kappa B subunit 1)
- TNFSF11 (TNF superfamily member 11)
